# fin vasculature

Organism: Danio rerio
Source: ZFIN single-gene phenotypes, by affected structure or process
Aspect: zebrafish anatomy

Is an interconnected tubular multi-tissue structure that contains fluid that is actively transported around the fin.

Genes whose perturbation gives this phenotype (2):
- hspa12b (heat shock protein family A (Hsp70) member 12B): (decreased functionality) WT + MO1-hspa12b ZDB-PUB-060921-13
- reg6: (morphology) reg6<j21/j21>; y1Tg ZDB-PUB-080331-5

Further genes annotated to more specific terms (5):
notch3, bmp10, aqp1a.1, gja1b, slc12a7a

Identifier: ZFA:0005095
Parent terms: is a vasculature; part of fin
Child terms with annotated genes: pectoral fin vasculature (3); caudal fin vasculature (3); fin blood vessel (5)
